# AAUCCUA

Organism: Arabidopsis thaliana
Source: miEAA, miRBase Seed family mature

microRNAs (1):
- ath-miR856
